Disease: 3-methylglutaconic aciduria type 8
Species: Drosophila melanogaster
Database: Alliance of Genome Resources disease annotations
Description: A 3-methylglutaconic aciduria that has material basis in homozygous mutation in the HTRA2 gene on chromosome 2p13.1.
Identifier: DOID:0070000
Synonyms: 3-methylglutaconic aciduria type VIII; 3-methylglutaconic aciduria type VIII, MGCA8; MGCA8
Parent terms: is a autosomal recessive disease; is a 3-methylglutaconic aciduria
Evidence codes: IEA electronic annotation

Associated genes (1):
- HtrA2 (HTRA2-related serine protease): implicated via orthology, IEA based on HTRA2 (Hsa)
